Gene list: glucose import
Species: Homo sapiens
Database: Harmonizome dataset GO Biological Process Annotations 2015
Description: The directed movement of the hexose monosaccharide glucose into a cell or organelle. (Gene Ontology, GO_0046323)
Link: http://amigo.geneontology.org/amigo/term/GO:0046323
Set type: biological process

Genes (8):
DRD1, HNF1A, RAB4B, SESN2, SLC2A4, SORT1, TSC1, TSC2
